# autosomal dominant nonsyndromic deafness 86

Organism: Rattus norvegicus
Source: Rat Genome Database disease ontology annotations
Evidence codes: ISO sequence orthology

An autosomal dominant nonsyndromic deafness characterized by late-onset progressive hearing loss through p53-mediated hair cell apoptosis that has material basis in heterozygous mutation in the THOC1 gene on chromosome 18p11.

Genes annotated directly (1):
- Thoc1 (THO complex subunit 1): ISO from OMIM

Identifier: DOID:0070610
Synonyms: Deafness, autosomal dominant 86; DFNA86; HEARING LOSS, AUTOSOMAL DOMINANT 86
Parent terms: is a autosomal dominant nonsyndromic deafness
